# sodium ion export across plasma membrane

Organism: Caenorhabditis elegans
Source: Gene Ontology annotations
Aspect: biological process
Evidence codes: IBA biological aspect of ancestor; IEA electronic annotation

The directed movement of sodium ions from inside of a cell, across the plasma membrane and into the extracellular region.

Genes annotated directly (1):
- M02D8.3 (uncharacterized protein): involved in, IEA; IBA

Genes annotated directly: involved in, IBA (8):
- catp-1 (Cation-transporting P-type ATPase N-terminal domain-containing protein)
- catp-2 (Cation-transporting P-type ATPase N-terminal domain-containing protein)
- catp-3 (Cation-transporting P-type ATPase N-terminal domain-containing protein)
- catp-4 (Sodium/potassium-transporting ATPase subunit alpha)
- eat-6 (Sodium/potassium-transporting ATPase subunit alpha)
- nkb-1 (Sodium/potassium-transporting ATPase subunit beta-1)
- nkb-2 (Sodium/potassium-transporting ATPase subunit beta)
- nkb-3 (Sodium/potassium-transporting ATPase subunit beta;putative sodium/potassium-transporting ATPase subunit beta-3)

Identifier: GO:0036376
Synonyms: sodium ion export from cell
Parent terms: is a sodium ion transmembrane transport; is a export across plasma membrane
